Organism: Homo sapiens
Source: Enrichr library PheWeb 2019
Set type: genes mapped to variants associated with a trait
Resource: http://pheweb.sph.umich.edu/

Genes (16):
ADH6, CARD11, EFNA1, IST1, KHDRBS3, LCORL, OLFM3, PABPC1L, RP11-201K10.3, SHC3, SHOX2, SORCS2, SPOCK3, TRIM46, TTC27, YWHAB

Set: Optic atrophy
